GO term: soluble NSF attachment protein activity
Species: Danio rerio
Database: Gene Ontology annotations
Description: Binding to both N-ethylmaleimide-sensitive fusion protein (NSF) and a cis-SNARE complex (i.e. a SNARE complex in which all proteins are associated with the same membrane) and increasing the ATPase activity of NSF, thereby allowing ATP hydrolysis by NSF to disassemble the cis-SNARE complex.
Identifier: GO:0005483
Synonyms: SNAP
Parent terms: is a protein-macromolecule adaptor activity
Aspect: molecular function
Evidence codes: IBA biological aspect of ancestor

Genes annotated directly (2):
- napbb (N-ethylmaleimide-sensitive factor attachment protein, beta b): enables, IBA
- napga (N-ethylmaleimide-sensitive factor attachment protein, gamma a): enables, IBA
